Organism: Xenopus tropicalis
Source: Alliance of Genome Resources disease annotations
Evidence codes: IEA electronic annotation

Associated genes (2):
- hamp (hepcidin 1): marker via orthology, IEA based on Hamp (Rno)
- mhc2-dab (major histocompatibility complex, class II, DA beta): implicated via orthology, IEA based on HLA-DQB1 (Hsa), HLA-DRB1 (Hsa)

Further genes annotated to more specific terms (27):
epo, flvcr1, gh2, heatr3, LOC101734132, rbm6, rpl11, rpl15, rpl18, rpl26l1, rpl27, rpl35, rpl35a, rpl5, rpl8, rps10, rps15a, rps17, rps19, rps24, rps26, rps27, rps28, rps29, rps7,
rpsa, tsr2

Disease: pure red-cell aplasia
A congenital hypoplastic anemia that is characterized by a normocytic normochromic anemia with severe reticulocytopenia and marked reduction or absence of erythroid precursors from the bone marrow.
Identifier: DOID:1340
Synonyms: erythrocyte aplasia; erythrocyte aplasias; primary red cell aplasia; red cell hypoplasia
Parent terms: is a congenital hypoplastic anemia
Child terms with annotated genes: Diamond-Blackfan anemia (27)
